neurofibrosarcoma
Danio rerio, Alliance of Genome Resources disease annotations

A malignant tumor that arises from small cutaneous nerves, is locally aggressive, and has a potential for metastasis. Characteristic histopathologic features include proliferating atypical spindle cells with slender wavy and pointed nuclei, hypocellular areas, and areas featuring organized whorls of fibroblastic proliferation. The most common primary sites are the extremities, retroperitoneum, and trunk. These tumors tend to present in childhood, often in association with NEUROFIBROMATOSIS 1. (From DeVita et al., Cancer: Principles & Practice of Oncology, 5th ed, p1662; Mayo Clin Proc 1990 Feb;65(2):164-72)

Identifier: DOID:3512
Synonyms: neurofibrosarcomas; neurogenic sarcoma; neurogenic sarcomas; neurosarcoma
Parent terms: is a fibrosarcoma; is a neurofibroma
Evidence codes: IEA electronic annotation

Associated genes (3):
- vegfaa (vascular endothelial growth factor Aa): marker via orthology, IEA based on VEGFA (Hsa)
- vegfab (vascular endothelial growth factor Ab): marker via orthology, IEA based on VEGFA (Hsa)
- mxi1 (max interactor 1, dimerization protein): implicated via orthology, IEA based on MXI1 (Hsa)
